hsa-miR-618
Homo sapiens, DIANA-TarBase v9

Targets supported by HITS-CLIP (292):
ABCC5, ACVR1C, ADCY3, ADRM1, AFTPH, AGO3, ALDH9A1, ANGEL2, ANGPTL2, ANKHD1, ANKHD1-EIF4EBP3, ANKRD17, ANXA1, AP2A2, APOB, ARID2, ARMCX1, ARPP19, ARPP21, ASF1A, ATG2B, ATP1A1, ATP2C1, ATP6V1A, ATRX,
ATXN10, B3GALNT1, BAZ1A, BAZ2B, BBS2, BIRC6, BLMH, BLTP1, BLTP2, BSN, C5orf24, CACNA1C, CACNA1E, CALCOCO1, CAMSAP2, CASQ2, CCAR2, CCDC88A, CCNY, CCT4, CCT6A, CDC27, CHMP4B, CLOCK, CLSTN2,
CNN3, CNOT1, CNTNAP5, COG7, COP1, CPNE3, CSDE1, CSNK2A1, CTCF, CTR9, CWC27, DCAF10, DCAF12, DENND5A, DESI2, DIS3, DMXL1, DNAJB14, DNAJC13, DOCK10, DPY19L1, DSP, DST, DTD2, DYNC1LI2,
EDRF1, EIF4A2, EIF4B, EIF5B, ELAVL4, ELOVL4, ENC1, ENSG00000198211, ENSG00000256500, ENSG00000266086, ENSG00000271741, ENSG00000286001, ENTPD6, EOMES, EPHA3, ERBB4, ERLEC1, ERP44, FAM174A, FAM234B, FASN, FBXO11, FEM1B, FGFR2, FMR1,
FNBP1, FOXJ3, GABRG2, GDA, GFM1, GHITM, GJC1, GLMN, GLO1, GLS, GMFB, GNG2, GNPTAB, GPR161, GRIA1, GSPT1, HAT1, HCFC2, HNRNPA2B1, HNRNPAB, HNRNPH3, HSPA4, IARS2, ID2, IER5,
ILK, IREB2, ITSN1, KALRN, KANSL1, KCNT2, KDM4C, KIAA0586, KIF13A, KIF5B, KIF5C, KLC1, KLF12, KLF9, KMT2C, KTN1, LETMD1, LIFR, LIN9, LRP12, LUC7L3, LY75, LY75-CD302, MAGEH1, MAP2K7,
MARK1, MAT2A, MCM3, MCMBP, MED11, MGA, MGAT4B, MOBP, MSANTD3-TMEFF1, MSH2, MYCBP2, MYO10, NAA15, NCLN, NCOA3, NEGR1, NEO1, NETO2, NIPSNAP2, NLGN1, NNT, NR1D2, NUP160, NYNRIN, ODR4,
OSBPL11, PAPOLA, PCMT1, PEX16, PHIP, PIK3C3, PIK3R1, PKP4, PLCB1, PLCE1, PLCG1, PNISR, PPP1R12B, PPP4R3B, PRKCA, PRKDC, PRKG1, PSD3, PSMD3, PTAR1, PTBP3, PTGES3, PURA, PURB, QSER1,
R3HDM1, RALGPS2, RANBP6, RANBP9, RBBP7, RBM12, RBM14-RBM4, RELL1, RFK, RHOT1, RINL, RMND5A, RNF138, RNF20, ROCK2, RORB, RPS2, RPS6KA5, RRAGC, RTF1, RYR3, SAT1, SBNO1, SCAI, SDHA,
SEC24B, SEC24D, SEPTIN7, SERAC1, SH3BGRL2, SH3GL2, SIK2, SIN3A, SLC12A5, SLC30A1, SLFN11, SLIT2, SMAD3, SMOC1, SNX25, SORT1, SOX4, SRSF1, SRSF10, SRSF8, STAM, STIP1, SUMF2, SYT1, TASL,
TASOR, TENT2, TGFB2, TJP1, TLCD4, TMED2, TMEFF1, TMEM47, TMEM59, TPM4, TRIM2, TRIM23, TRIM33, TRIM56, TRIQK, TRPS1, UBE2B, UBE2O, UBR2, UCHL5, UHRF2, USP1, USP32, USP33, USP34,
USP46, USP9X, UTP15, VEZF1, VPS13A, WDR1, WWC3, WWTR1, XRN2, YLPM1, ZBTB18, ZFX, ZMYM6, ZNF143, ZNF207, ZNF639, ZNF664

Targets supported by HITS-CLIP, PAR-CLIP (2):
SSH2 TET1

Targets supported by PAR-CLIP (30):
ARHGAP12, ATP5MC3, ATXN7-1, C1QBP, CDC42SE2, CFL2, CPSF7, DDX4, GNPDA1, H2AX, IKZF2, MAPK1, MEF2A, MICB, NF2, PALM2AKAP2, PHF20L1, PLEKHA2, PPM1K, PSMB8, PTEN, RAB3GAP2, RNF157, SPRED1, SRP72,
STAT5B, TRAPPC9, UBR5, ZNF121, ZNF367

Targets supported by qCLASH (1):
- SLC35F5 (solute carrier family 35 member F5)
